Gene set: TADA3
Species: Homo sapiens
Database: Harmonizome dataset Pathway Commons Protein-Protein Interactions
Description: transcriptional adaptor 3. DNA-binding transcriptional activator proteins increase the rate of transcription by interacting with the transcriptional machinery bound to the basal promoter in conjunction with adaptor proteins, possibly by acetylation and destabilization of nucleosomes. The protein encoded by this gene is a transcriptional activator adaptor and a component of the histone acetyl transferase (HAT) coactivator complex which plays a crucial role in chromatin modulation and cell cycle progression. Along with the other components of the complex, this protein links transcriptional activators bound to specific promoters, to histone acetylation and the transcriptional machinery. The protein is also involved in the stabilization and activation of the p53 tumor suppressor protein that plays a role in the cellular response to DNA damage. Alternate splicing results in multiple transcript variants of this gene. [provided by RefSeq, May 2013] (NCBI Entrez Gene Database, 10474)
Link: http://www.ncbi.nlm.nih.gov/gene/10474
Set type: interacting protein
Association: protein-protein associations from low-throughput or high-throughput protein-protein interaction data
Measurement: association by data aggregation

Genes (74):
AASDHPPT, ADPGK, ANKRD12, AR, ATXN7, ATXN7L2, ATXN7L3, ATXN7L3B, BRCA1, CNOT1, CNOT10, CTNNB1, DEDD, DR1, EIF3J, ENY2, EP300, ESR1, FAM107B, H3C15, H3C2, HNF4A, HSPA8, ING5, KAT2A,
KAT2B, KDM1A, KIF7, KLHL23, MAGEH1, MAP3K7, MBIP, MSH2, MYC, NR1I2, NUP205, PIAS4, POFUT2, PREPL, RARA, RFX1, RXRA, SAP18, SF3B3, SGF29, SIRT1, SND1, SREBF1, SUMO2, SUPT20H,
SUPT3H, SUPT7L, TADA1, TADA2A, TADA2B, TAF10, TAF12, TAF2, TAF4, TAF5, TAF5L, TAF6, TAF6L, TAF9, TP53, TRRAP, TXNRD2, USP22, USP27X, USP5, WDR5, XRCC6, YEATS2, ZNF7
